# lysophospholipid:sodium symporter activity

Organism: Macaca mulatta
Source: Gene Ontology annotations
Aspect: molecular function
Evidence codes: IBA biological aspect of ancestor; IEA electronic annotation

Enables the directed movement of lysophospholipids from one side of a membrane to the other. A lysophospholipid is a phospholipid that lacks one of its fatty acyl chains; it is an intermediate formed during digestion of dietary and biliary phospholipids.

Genes annotated directly (2):
- SPNS1 (SPNS lysolipid transporter 1, lysophospholipid): enables, IEA
- MFSD2A (MFSD2 lysolipid transporter A, lysophospholipid): enables, IEA; IBA

Identifier: GO:0051978
Parent terms: is a solute:sodium symporter activity; is a organophosphate ester transmembrane transporter activity; is a lipid transmembrane transporter activity; is a carbohydrate derivative transmembrane transporter activity
